ZNF76 (zinc finger protein 76)
Homo sapiens, RegNetwork

Targets (3):
- CDKN1A (cyclin dependent kinase inhibitor 1A)
- PCYT1A (phosphate cytidylyltransferase 1A, choline)
- TALDO1 (transaldolase 1)
